posterior signaling center of lymph gland primary lobe
Drosophila melanogaster, Alliance of Genome Resources curated wild-type expression

A cluster of specialized signaling cells at the posterior tip of the primary lobe of the larval lymph gland that serves as a niche that regulates the differentiation of prohemocytes into plasmatocytes, crystal cells and lamellocytes (Krzemien et al., 2007; Mandal et al., 2007). It arises from cells of the embryonic metathoracic segment and it can be distinguished as a distinct region of the lymph gland in the late embryo (Mandal et al., 2007).

Identifier: FBbt:00100310
Synonyms: posterior signaling center of anterior lymph gland pair; posterior signalling center of lymph gland primary lobe; PSC
Parent terms: is a portion of tissue; part of primary lobe of embryonic/larval lymph gland; part of larval metathoracic segment

Genes expressed here (7):
- kn (knot): (larval stage, in situ reporter) PMID:24707047; (third instar larval stage, RNA in situ) PMID:20689801; 17 more
- Antp (Antennapedia): (embryonic stage 16, in situ reporter) PMID:26150488; (embryonic stage 17, in situ reporter) PMID:26150488; 5 more
- Tep4 (Thioester-containing protein 4): (third instar larval stage, immunohistochemistry) PMID:26150488
- upd3 (unpaired 3): (third instar larval stage, RNA in situ) PMID:20689801; (third instar larval stage, in situ reporter) PMID:15857916
- Ser (Serrate): (third instar larval stage, in situ reporter) PMID:19460351; (third instar larval stage, in situ reporter) PMID:15857916; 1 more
- Ugt36A1 (UDP-glycosyltransferase family 36 member A1): (larval stage, in situ reporter) PMID:22134547
- trol (terribly reduced optic lobes): (first instar larval stage, in situ reporter) PMID:23510717; (embryonic stage, in situ reporter) PMID:23510717
